Gene set: non neural ectoderm
Species: Danio rerio
Database: FishEnrichr library Anatomy GeneRIF
Set type: genes linked to the term through PubMed papers that mention both

Genes (11):
192346, akt1, bmp2b, bmper, bptf, cxcr4a, enc3, fgf1a, map1b, smad2, tgfb2
